Organism: Homo sapiens
Source: Enrichr library Reactome 2022
Set type: genes taking part in a curated pathway
Resource: https://reactome.org/download-data

Genes (125):
- A1BG (alpha-1-B glycoprotein)
- ABCC4 (ATP binding cassette subfamily C member 4 (PEL blood group))
- ACTN1 (actinin alpha 1)
- ACTN2 (actinin alpha 2)
- ACTN4 (actinin alpha 4)
- AHSG (alpha 2-HS glycoprotein)
- ALB (albumin)
- ANXA5 (annexin A5)
- APLP2 (amyloid beta precursor like protein 2)
- APOA1 (apolipoprotein A1)
- APOH (apolipoprotein H)
- APOOL (apolipoprotein O like)
- APP (amyloid beta precursor protein)
- BRPF3 (bromodomain and PHD finger containing 3)
- CALM1 (calmodulin 1)
- CALU (calumenin)
- CAP1 (cyclase associated actin cytoskeleton regulatory protein 1)
- CD109 (CD109 molecule)
- CD36 (CD36 molecule (CD36 blood group))
- CD63 (CD63 molecule)
- CD9 (CD9 molecule)
- CDC37L1 (cell division cycle 37 like 1, HSP90 cochaperone)
- CHID1 (chitinase domain containing 1)
- CLEC3B (C-type lectin domain family 3 member B)
- CLU (clusterin)
- CTSW (cathepsin W)
- CYB5R1 (cytochrome b5 reductase 1)
- CYRIB (CYFIP related Rac1 interactor B)
- ECM1 (extracellular matrix protein 1)
- EGF (epidermal growth factor)
- ENDOD1 (endonuclease domain containing 1)
- F13A1 (coagulation factor XIII A chain)
- F5 (coagulation factor V)
- F8 (coagulation factor VIII)
- FAM3C (FAM3 metabolism regulating signaling molecule C)
- FERMT3 (FERM domain containing kindlin 3)
- FGA (fibrinogen alpha chain)
- FGB (fibrinogen beta chain)
- FGG (fibrinogen gamma chain)
- FLNA (filamin A)
- FN1 (fibronectin 1)
- GAS6 (growth arrest specific 6)
- GTPBP2 (GTP binding protein 2)
- HABP4 (hyaluronan binding protein 4)
- HRG (histidine rich glycoprotein)
- HSPA5 (heat shock protein family A (Hsp70) member 5)
- IGF1 (insulin like growth factor 1)
- IGF2 (insulin like growth factor 2)
- ISLR (immunoglobulin superfamily containing leucine rich repeat)
- ITGA2B (integrin subunit alpha 2b)
- ITGB3 (integrin subunit beta 3)
- ITIH3 (inter-alpha-trypsin inhibitor heavy chain 3)
- ITIH4 (inter-alpha-trypsin inhibitor heavy chain 4)
- KNG1 (kininogen 1)
- LAMP2 (lysosome associated membrane protein 2)
- LEFTY2 (left-right determination factor 2)
- LGALS3BP (galectin 3 binding protein)
- LHFPL2 (LHFPL tetraspan subfamily member 2)
- LOC112694756 (uncharaterized LOC112694756)
- LY6G6F (lymphocyte antigen 6 family member G6F)
- MAGED2 (MAGE family member D2)
- MANF (mesencephalic astrocyte derived neurotrophic factor)
- MMRN1 (multimerin 1)
- NHLRC2 (NHL repeat containing 2)
- OLA1 (Obg like ATPase 1)
- ORM1 (orosomucoid 1)
- ORM2 (orosomucoid 2)
- PCDH7 (protocadherin 7)
- PCYOX1L (prenylcysteine oxidase 1 like)
- PDGFA (platelet derived growth factor subunit A)
- PDGFB (platelet derived growth factor subunit B)
- PECAM1 (platelet and endothelial cell adhesion molecule 1)
- PF4 (platelet factor 4)
- PFN1 (profilin 1)
- PHACTR2 (phosphatase and actin regulator 2)
- PIKFYVE (phosphoinositide kinase, FYVE-type zinc finger containing)
- PLEK (pleckstrin)
- PLG (plasminogen)
- PPBP (pro-platelet basic protein)
- PPIA (peptidylprolyl isomerase A)
- PROS1 (protein S)
- QSOX1 (quiescin sulfhydryl oxidase 1)
- RAB27B (RAB27B, member RAS oncogene family)
- RARRES2 (retinoic acid receptor responder 2)
- SCCPDH (saccharopine dehydrogenase (putative))
- SCG3 (secretogranin III)
- SELENOP (selenoprotein P)
- SERPINA1 (serpin family A member 1)
- SERPINA3 (serpin family A member 3)
- SERPINA4 (serpin family A member 4)
- SERPINE1 (serpin family E member 1)
- SERPINF2 (serpin family F member 2)
- SERPING1 (serpin family G member 1)
- SFTPA2 (surfactant protein A2)
- SGPP2 (sphingosine-1-phosphate phosphatase 2)
- SOD1 (superoxide dismutase 1)
- SOS1 (SOS Ras/Rac guanine nucleotide exchange factor 1)
- SPARC (secreted protein acidic and cysteine rich)
- SRGN (serglycin)
- STXBP2 (syntaxin binding protein 2)
- SYTL4 (synaptotagmin like 4)
- TAGLN2 (transgelin 2)
- TEX264 (testis expressed 264, ER-phagy receptor)
- TF (transferrin)
- TGFB1 (transforming growth factor beta 1)
- TGFB2 (transforming growth factor beta 2)
- TGFB3 (transforming growth factor beta 3)
- THBS1 (thrombospondin 1)
- TIMP1 (TIMP metallopeptidase inhibitor 1)
- TIMP3 (TIMP metallopeptidase inhibitor 3)
- TLN1 (talin 1)
- TMSB4X (thymosin beta 4 X-linked)
- TMX3 (thioredoxin related transmembrane protein 3)
- TOR4A (torsin family 4 member A)
- TTR (transthyretin)
- TUBA4A (tubulin alpha 4a)
- VCL (vinculin)
- VEGFA (vascular endothelial growth factor A)
- VEGFB (vascular endothelial growth factor B)
- VEGFC (vascular endothelial growth factor C)
- VEGFD (vascular endothelial growth factor D)
- VPS72 (vacuolar protein sorting 72 homolog)
- VTI1B (vesicle transport through interaction with t-SNAREs 1B)
- VWF (von Willebrand factor)
- WDR1 (WD repeat domain 1)

Gene set: Platelet Degranulation R-HSA-114608
